Organism: Mus musculus
Source: miEAA, miRTarBase mature

microRNAs (1):
mmu-miR-9-5p

microRNA set: Surf6
